negative regulation of primary cell septum biogenesis
Candidozyma auris, Gene Ontology annotations

Any process that stops, prevents or reduces the frequency, rate or extent of primary cell septum biogenesis.

Identifier: GO:1905757
Parent terms: is a negative regulation of mitotic division septum assembly; is a regulation of primary cell septum biogenesis
Regulates: negatively regulates primary cell septum biogenesis
Aspect: biological process
Evidence codes: IEA electronic annotation

Genes annotated directly (1):
- B9J08_002497: acts upstream of or within, IEA
